posterior endoderm (part 3 of 3)
Drosophila melanogaster, Alliance of Genome Resources curated wild-type expression

The posterior part of the endoderm from its invagination as part of the amnioproctodeal invagination during stage 7, until it becomes morphologically distinct from the hindgut primordium due to a epithelial-to-mesenchymal transition at the end of stage 10 (Reuter et al., 1993). This epithelial-to-mesenchymal transition is also the transition from posterior endoderm to posterior midgut primordium.

Identifier: FBbt:00005560
Synonyms: PMG; posterior midgut rudiment
Parent terms: is a developing embryonic structure; part of endoderm; part of stage 7 embryo; part of stage 8 embryo; part of early extended germ band embryo

Genes expressed here, continued:
- ncm: (embryonic stage 8, RNA in situ); (embryonic stage 7, RNA in situ)
- ND-15: (embryonic stage 9, RNA in situ); (embryonic stage 8, RNA in situ); 2 more
- ND-24 (NADH dehydrogenase (ubiquinone) 24 kDa subunit): (embryonic stage 7, RNA in situ); (embryonic stage 9, RNA in situ); 2 more
- ND-30: (embryonic stage 9, RNA in situ); (embryonic stage 10, RNA in situ)
- ND-39: (embryonic stage 10, RNA in situ); (embryonic stage 9, RNA in situ)
- ND-42: (embryonic stage 8, RNA in situ); (embryonic stage 7, RNA in situ); 2 more
- ND-51 (NADH dehydrogenase (ubiquinone) 51 kDa subunit): (embryonic stage 7, RNA in situ); (embryonic stage 9, RNA in situ); 2 more
- ND-ASHI (NADH dehydrogenase (ubiquinone) ASHI subunit): (embryonic stage 9, RNA in situ); (embryonic stage 8, RNA in situ); 2 more
- ND-B14: (embryonic stage 10, RNA in situ); (embryonic stage 9, RNA in situ)
- ND-PDSW (NADH dehydrogenase (ubiquinone) PDSW subunit): (embryonic stage 8, RNA in situ); (embryonic stage 7, RNA in situ)
- ND-SGDH: (embryonic stage 9, RNA in situ); (embryonic stage 10, RNA in situ)
- Ndae1 (Na[+]-driven anion exchanger 1): (embryonic stage 8, RNA in situ); (embryonic stage 7, RNA in situ); 1 more
- Neb-cGP: (embryonic stage 7, RNA in situ); (embryonic stage 10, RNA in situ); 2 more
- Nek2: (embryonic stage 8, RNA in situ); (embryonic stage 7, RNA in situ)
- nero: (embryonic stage 10, RNA in situ); (embryonic stage 9, RNA in situ); 2 more
- neur: (embryonic stage 8, RNA in situ); (embryonic stage 7, RNA in situ)
- Nhe2: (embryonic stage 10, RNA in situ); (embryonic stage 9, RNA in situ)
- NHP2: (embryonic stage 10, RNA in situ); (embryonic stage 9, RNA in situ)
- NimC4: (embryonic stage 10, RNA in situ); (embryonic stage 8, RNA in situ); 2 more
- NK7.1 (NK7.1): (embryonic stage 8, RNA in situ); (embryonic stage 7, RNA in situ)
- NKAIN: (embryonic stage 7, RNA in situ); (embryonic stage 8, RNA in situ); 2 more
- nmd: (embryonic stage 9, RNA in situ); (embryonic stage 10, RNA in situ); 2 more
- Noa36: (embryonic stage 10, RNA in situ); (embryonic stage 9, RNA in situ)
- Noc2: (embryonic stage 8, RNA in situ); (embryonic stage 7, RNA in situ); 2 more
- Noc3: (embryonic stage 10, RNA in situ); (embryonic stage 9, RNA in situ)
- Non3: (embryonic stage 8, RNA in situ); (embryonic stage 9, RNA in situ); 2 more
- nop5: (embryonic stage 7, RNA in situ); (embryonic stage 8, RNA in situ)
- Nopp140: (embryonic stage 9, RNA in situ); (embryonic stage 10, RNA in situ)
- Not1: (embryonic stage 8, RNA in situ); (embryonic stage 7, RNA in situ); 2 more
- Nplp2: (embryonic stage 7, RNA in situ); (embryonic stage 9, RNA in situ); 2 more
- Nrt: (embryonic stage 7, RNA in situ); (embryonic stage 8, RNA in situ)
- Ns2: (embryonic stage 7, RNA in situ); (embryonic stage 9, RNA in situ); 2 more
- Ns3: (embryonic stage 9, RNA in situ); (embryonic stage 10, RNA in situ); 2 more
- nSMase: (embryonic stage 8, RNA in situ); (embryonic stage 10, RNA in situ); 2 more
- nst: (embryonic stage 9, RNA in situ); (embryonic stage 10, RNA in situ)
- Nsun5 (Nop2/Sun-like domain containing protein 5): (embryonic stage 7, RNA in situ); (embryonic stage 8, RNA in situ); 2 more
- Nup93-2 (Nucleoporin 93kD-2): (embryonic stage 8, RNA in situ); (embryonic stage 9, RNA in situ); 2 more
- Nxt1: (embryonic stage 10, RNA in situ); (embryonic stage 9, RNA in situ)
- oaf: (embryonic stage 8, RNA in situ); (embryonic stage 7, RNA in situ); 2 more
- Oatp74D: (embryonic stage 7, RNA in situ); (embryonic stage 8, RNA in situ)
- orion: (embryonic stage 8, RNA in situ); (embryonic stage 7, RNA in situ)
- Orp8: (embryonic stage 10, RNA in situ); (embryonic stage 9, RNA in situ)
- Ost48: (embryonic stage 9, RNA in situ); (embryonic stage 10, RNA in situ)
- p47: (embryonic stage 10, RNA in situ); (embryonic stage 8, RNA in situ); 2 more
- Paics (PAICS bifunctional enzyme): (embryonic stage 9, RNA in situ); (embryonic stage 8, RNA in situ); 2 more
- path: (embryonic stage 10, RNA in situ); (embryonic stage 9, RNA in situ)
- Patj: (embryonic stage 8, RNA in situ); (embryonic stage 7, RNA in situ)
- Pcyt1: (embryonic stage 10, RNA in situ); (embryonic stage 8, RNA in situ); 2 more
- Pdcd4: (embryonic stage 7, RNA in situ); (embryonic stage 8, RNA in situ)
- Pde11 (Phosphodiesterase 11): (embryonic stage 10, RNA in situ); (embryonic stage 8, RNA in situ); 2 more
- pdgy (pudgy): (embryonic stage 10, RNA in situ); (embryonic stage 8, RNA in situ); 2 more
- Pdhb: (embryonic stage 9, RNA in situ); (embryonic stage 10, RNA in situ)
- pdm2 (POU domain protein 2): (embryonic stage 10, RNA in situ); (embryonic stage 9, RNA in situ)
- Pdp1: (embryonic stage 7, RNA in situ); (embryonic stage 9, RNA in situ) PMID:9409684; 5 more
- peb: (embryonic stage 7, RNA in situ); (embryonic stage 8, RNA in situ); 2 more
- Pef: (embryonic stage 7, RNA in situ); (embryonic stage 9, RNA in situ); 2 more
- peng: (embryonic stage 10, RNA in situ); (embryonic stage 8, RNA in situ); 2 more
- Pepck1: (embryonic stage 7, RNA in situ); (embryonic stage 8, RNA in situ); 2 more
- Pepck2: (embryonic stage 8, RNA in situ); (embryonic stage 10, RNA in situ); 2 more
- Pex1: (embryonic stage 8, RNA in situ); (embryonic stage 10, RNA in situ); 2 more
- Pfas: (embryonic stage 9, RNA in situ); (embryonic stage 10, RNA in situ)
- Pfrx: (embryonic stage 10, RNA in situ); (embryonic stage 7, RNA in situ); 2 more
- Phb1: (embryonic stage 10, RNA in situ); (embryonic stage 9, RNA in situ)
- phr6-4: (embryonic stage 10, RNA in situ); (embryonic stage 8, RNA in situ); 2 more
- phu: (embryonic stage 7, RNA in situ); (embryonic stage 8, RNA in situ); 2 more
- pit (pitchoune): (embryonic stage 8, RNA in situ); (embryonic stage 7, RNA in situ); 2 more
- Poc1: (embryonic stage 8, RNA in situ); (embryonic stage 9, RNA in situ); 2 more
- pod1: (embryonic stage 10, RNA in situ); (embryonic stage 7, RNA in situ); 2 more
- PolQ: (embryonic stage 10, RNA in situ); (embryonic stage 7, RNA in situ); 2 more
- Polr1B: (embryonic stage 9, RNA in situ); (embryonic stage 10, RNA in situ)
- Polr1E: (embryonic stage 10, RNA in situ); (embryonic stage 7, RNA in situ); 2 more
- Polr2E: (embryonic stage 9, RNA in situ); (embryonic stage 10, RNA in situ)
- Polr2K: (embryonic stage 9, RNA in situ); (embryonic stage 10, RNA in situ)
- pont: (embryonic stage 7, RNA in situ); (embryonic stage 7, RNA in situ) PMID:11080158; 5 more
- Pop2: (embryonic stage 10, RNA in situ); (embryonic stage 9, RNA in situ)
- porin: (embryonic stage 10, RNA in situ); (embryonic stage 7, RNA in situ); 2 more
- PQBP1: (embryonic stage 9, RNA in situ); (embryonic stage 10, RNA in situ)
- prg: (embryonic stage 10, RNA in situ); (embryonic stage 9, RNA in situ)
- Prosalpha4: (embryonic stage 9, RNA in situ); (embryonic stage 10, RNA in situ); 2 more
- Prosalpha5: (embryonic stage 8, RNA in situ); (embryonic stage 7, RNA in situ)
- Prosalpha6: (embryonic stage 10, RNA in situ); (embryonic stage 9, RNA in situ)
- Prosbeta3: (embryonic stage 7, RNA in situ); (embryonic stage 9, RNA in situ); 2 more
- Prosbeta6: (embryonic stage 7, RNA in situ); (embryonic stage 10, RNA in situ); 2 more
- Prx5: (embryonic stage 10, RNA in situ); (embryonic stage 7, RNA in situ); 2 more
- Prx6c: (embryonic stage 9, RNA in situ); (embryonic stage 10, RNA in situ); 2 more
- ps: (embryonic stage 10, RNA in situ); (embryonic stage 8, RNA in situ); 2 more
- pths: (embryonic stage 9, RNA in situ); (embryonic stage 10, RNA in situ)
- Ptp4E: (embryonic stage 8, RNA in situ); (embryonic stage 10, RNA in situ); 2 more
- Ptx1: (embryonic stage 8, RNA in situ); (embryonic stage 7, RNA in situ); 2 more
- pug: (embryonic stage 10, RNA in situ); (embryonic stage 8, RNA in situ); 2 more
- puml: (embryonic stage 9, RNA in situ); (embryonic stage 10, RNA in situ)
- put: (embryonic stage 8, RNA in situ); (embryonic stage 10, RNA in situ); 2 more
- RabGGTb: (embryonic stage 10, RNA in situ); (embryonic stage 9, RNA in situ); 2 more
- Raf: (embryonic stage 7, RNA in situ); (embryonic stage 9, RNA in situ); 2 more
- RanGAP: (embryonic stage 9, RNA in situ); (embryonic stage 8, RNA in situ); 2 more
- RapGAP1 (Rap GTPase activating protein 1): (embryonic stage 8, RNA in situ); (embryonic stage 10, RNA in situ); 2 more
- ras: (embryonic stage 10, RNA in situ); (embryonic stage 9, RNA in situ)
- Rbbp5: (embryonic stage 10, RNA in situ); (embryonic stage 9, RNA in situ)
- Rbf: (embryonic stage 10, RNA in situ); (embryonic stage 9, RNA in situ); 2 more
- Rbf2: (embryonic stage 9, RNA in situ); (embryonic stage 10, RNA in situ)
- Rbp1: (embryonic stage 10, RNA in situ); (embryonic stage 9, RNA in situ); 2 more
- ref(2)P (refractory to sigma P): (embryonic stage 9, RNA in situ); (embryonic stage 10, RNA in situ)
- REG: (embryonic stage 8, RNA in situ); (embryonic stage 10, RNA in situ); 2 more
- Rel: (embryonic stage 9, RNA in situ); (embryonic stage 10, RNA in situ)
- rept: (embryonic stage 10, RNA in situ); (embryonic stage 7, RNA in situ) PMID:11080158; 3 more
- REPTOR: (embryonic stage 10, RNA in situ); (embryonic stage 9, RNA in situ)
- RFeSP: (embryonic stage 7, RNA in situ); (embryonic stage 9, RNA in situ); 2 more
- Rga: (embryonic stage 10, RNA in situ); (embryonic stage 9, RNA in situ)
- Rho1: (embryonic stage 7, RNA in situ); (embryonic stage 8, RNA in situ); 2 more
- RhoGAP71E: (embryonic stage 7, RNA in situ); (embryonic stage 8, RNA in situ)
- RhoGDI (RhoGDI): (embryonic stage 7, RNA in situ); (embryonic stage 10, RNA in situ); 2 more
- RhoU: (embryonic stage 7, RNA in situ); (embryonic stage 8, RNA in situ)
- rib: (embryonic stage 10, RNA in situ); (embryonic stage 7, RNA in situ); 2 more
- rngo: (embryonic stage 7, RNA in situ); (embryonic stage 9, RNA in situ); 2 more
- Rnp4F: (embryonic stage 9, RNA in situ); (embryonic stage 10, RNA in situ)
- RnpS1: (embryonic stage 7, RNA in situ); (embryonic stage 8, RNA in situ); 2 more
- rols: (embryonic stage 9, RNA in situ); (embryonic stage 10, RNA in situ)
- row: (embryonic stage 9, RNA in situ); (embryonic stage 10, RNA in situ); 2 more
- RPA1: (embryonic stage 10, RNA in situ); (embryonic stage 9, RNA in situ)
- RPA2: (embryonic stage 9, RNA in situ); (embryonic stage 10, RNA in situ)
- RpL13A: (embryonic stage 10, RNA in situ); (embryonic stage 7, RNA in situ); 2 more
- Rpn8: (embryonic stage 10, RNA in situ); (embryonic stage 7, RNA in situ); 2 more
- Rpn9: (embryonic stage 10, RNA in situ); (embryonic stage 9, RNA in situ); 2 more
- RpS12: (embryonic stage 10, RNA in situ); (embryonic stage 8, RNA in situ); 2 more
- Rpt5: (embryonic stage 10, RNA in situ); (embryonic stage 9, RNA in situ)
- Rrp1: (embryonic stage 7, RNA in situ); (embryonic stage 8, RNA in situ)
- Rtel1: (embryonic stage 9, RNA in situ); (embryonic stage 10, RNA in situ)
- Rtnl1: (embryonic stage 10, RNA in situ); (embryonic stage 9, RNA in situ)
- rump: (embryonic stage 9, RNA in situ); (embryonic stage 8, RNA in situ); 2 more
- ry: (embryonic stage 7, RNA in situ); (embryonic stage 8, RNA in situ); 2 more
- sala: (embryonic stage 10, RNA in situ); (embryonic stage 8, RNA in situ); 2 more
- salm: (embryonic stage 8, RNA in situ); (embryonic stage 7, RNA in situ)
- Sam-S: (embryonic stage 7, RNA in situ); (embryonic stage 9, RNA in situ); 2 more
- san: (embryonic stage 8, RNA in situ); (embryonic stage 7, RNA in situ)
- sau: (embryonic stage 7, RNA in situ); (embryonic stage 8, RNA in situ)
- sbb: (embryonic stage 9, RNA in situ); (embryonic stage 10, RNA in situ)
- sc: (embryonic stage 7, RNA in situ); (embryonic stage 8, RNA in situ); 2 more
- SC35: (embryonic stage 7, RNA in situ); (embryonic stage 8, RNA in situ); 2 more
- scat: (embryonic stage 8, RNA in situ); (embryonic stage 10, RNA in situ); 2 more
- Sce: (embryonic stage 7, RNA in situ); (embryonic stage 10, RNA in situ); 2 more
- schlank: (embryonic stage 9, RNA in situ); (embryonic stage 10, RNA in situ)
- SCOT: (embryonic stage 7, RNA in situ); (embryonic stage 8, RNA in situ)
- scra: (embryonic stage 7, RNA in situ); (embryonic stage 8, RNA in situ)
- scramb2: (embryonic stage 10, RNA in situ); (embryonic stage 9, RNA in situ)
- Sdc: (embryonic stage 7, RNA in situ); (embryonic stage 9, RNA in situ); 2 more
- Sec13: (embryonic stage 10, RNA in situ); (embryonic stage 8, RNA in situ); 2 more
- Sec24CD (Secretory 24CD): (embryonic stage 10, RNA in situ); (embryonic stage 9, RNA in situ)
- SelR: (embryonic stage 10, RNA in situ); (embryonic stage 9, RNA in situ)
- Sema1a: (embryonic stage 8, RNA in situ); (embryonic stage 9, RNA in situ); 2 more
- Sema5c: (embryonic stage 10, RNA in situ); (embryonic stage 7, RNA in situ); 2 more
- Septin2: (embryonic stage 9, RNA in situ); (embryonic stage 7, RNA in situ); 2 more
- Septin5: (embryonic stage 10, RNA in situ); (embryonic stage 9, RNA in situ); 2 more
- SERCA: (embryonic stage 9, RNA in situ); (embryonic stage 10, RNA in situ)
- Serinc: (embryonic stage 7, RNA in situ); (embryonic stage 8, RNA in situ); 2 more
- Set: (embryonic stage 10, RNA in situ); (embryonic stage 9, RNA in situ)
- Set8: (embryonic stage 8, RNA in situ); (embryonic stage 7, RNA in situ)
- Sf3a2: (embryonic stage 9, RNA in situ); (embryonic stage 10, RNA in situ)
- Sf3b2: (embryonic stage 8, RNA in situ); (embryonic stage 7, RNA in situ); 2 more
- Sf3b3 (Splicing factor 3b subunit 3): (embryonic stage 10, RNA in situ); (embryonic stage 9, RNA in situ)
- Sf3b6: (embryonic stage 10, RNA in situ); (embryonic stage 9, RNA in situ)
- Sgt1: (embryonic stage 9, RNA in situ); (embryonic stage 10, RNA in situ)
- sim: (embryonic stage 8, RNA in situ); (embryonic stage 7, RNA in situ)
- Sirup: (embryonic stage 9, RNA in situ); (embryonic stage 10, RNA in situ)
- Skp2: (embryonic stage 9, RNA in situ); (embryonic stage 10, RNA in situ)
- Slbp: (embryonic stage 7, RNA in situ); (embryonic stage 8, RNA in situ)
- sle: (embryonic stage 10, RNA in situ); (embryonic stage 9, RNA in situ)
- Slh: (embryonic stage 10, RNA in situ); (embryonic stage 9, RNA in situ)
- slim: (embryonic stage 9, RNA in situ); (embryonic stage 10, RNA in situ); 2 more
- slmb: (embryonic stage 8, RNA in situ); (embryonic stage 7, RNA in situ)
- smal: (embryonic stage 7, RNA in situ); (embryonic stage 8, RNA in situ)
- Smn: (embryonic stage 8, RNA in situ); (embryonic stage 7, RNA in situ)
- Sms: (embryonic stage 10, RNA in situ); (embryonic stage 9, RNA in situ)
- sna: (embryonic stage 7, RNA in situ); (embryonic stage 8, RNA in situ)
- SNCF: (embryonic stage 7, RNA in situ); (embryonic stage 8, RNA in situ)
- SNF4Agamma: (embryonic stage 8, RNA in situ); (embryonic stage 9, RNA in situ); 2 more
- Snr1 (Snf5-related 1): (embryonic stage 8, RNA in situ); (embryonic stage 7, RNA in situ); 2 more
- snRNP-U1-C: (embryonic stage 7, RNA in situ); (embryonic stage 9, RNA in situ); 2 more
- sob: (embryonic stage 7, RNA in situ); (embryonic stage 8, RNA in situ)
- Sox14: (embryonic stage 9, RNA in situ); (embryonic stage 8, RNA in situ); 2 more
- SpdS: (embryonic stage 10, RNA in situ); (embryonic stage 9, RNA in situ)
- spoon: (embryonic stage 10, RNA in situ); (embryonic stage 9, RNA in situ)
- SppL: (embryonic stage 9, RNA in situ); (embryonic stage 10, RNA in situ)
- spri: (embryonic stage 8, RNA in situ) PMID:11231087; (embryonic stage 7, RNA in situ) PMID:11231087; 2 more
- Spt: (embryonic stage 10, RNA in situ); (embryonic stage 9, RNA in situ)
- srl: (embryonic stage 9, RNA in situ); (embryonic stage 10, RNA in situ)
- srp (serpent): (embryonic stage 10, RNA in situ); (embryonic stage 8, RNA in situ); 2 more
- Sry-beta: (embryonic stage 8, RNA in situ); (embryonic stage 7, RNA in situ)
- Ssdp: (embryonic stage 7, RNA in situ); (embryonic stage 10, RNA in situ); 2 more
- step: (embryonic stage 10, RNA in situ); (embryonic stage 9, RNA in situ); 2 more
- stwl: (embryonic stage 7, RNA in situ); (embryonic stage 8, RNA in situ); 2 more
- su(Hw): (embryonic stage 9, RNA in situ); (embryonic stage 10, RNA in situ)
- Syx17 (Syntaxin 17): (embryonic stage 9, RNA in situ); (embryonic stage 8, RNA in situ); 2 more
- Taf13: (embryonic stage 8, RNA in situ); (embryonic stage 10, RNA in situ); 2 more
- Tailor: (embryonic stage 10, RNA in situ); (embryonic stage 9, RNA in situ)
- TBC1d7: (embryonic stage 8, RNA in situ); (embryonic stage 10, RNA in situ); 2 more
- TBPH: (embryonic stage 7, RNA in situ); (embryonic stage 10, RNA in situ); 2 more
- Tep4: (embryonic stage 10, RNA in situ); (embryonic stage 9, RNA in situ)
- TER94: (embryonic stage 10, RNA in situ); (embryonic stage 8, RNA in situ); 2 more
- term (terminus): (embryonic stage 7, RNA in situ); (embryonic stage 8, RNA in situ)
- TFAM: (embryonic stage 9, RNA in situ); (embryonic stage 10, RNA in situ); 2 more
- Tfb5: (embryonic stage 8, RNA in situ); (embryonic stage 9, RNA in situ); 2 more
- TfIIA-S (Transcription-factor-IIA-S): (embryonic stage 9, RNA in situ); (embryonic stage 10, RNA in situ)
- TfIIFalpha: (embryonic stage 7, RNA in situ); (embryonic stage 8, RNA in situ)
- TH1: (embryonic stage 8, RNA in situ); (embryonic stage 9, RNA in situ); 2 more
- Thor: (embryonic stage 10, RNA in situ); (embryonic stage 9, RNA in situ); 2 more
- ThrRS: (embryonic stage 8, RNA in situ); (embryonic stage 7, RNA in situ); 2 more
- Tif-IA: (embryonic stage 8, RNA in situ); (embryonic stage 9, RNA in situ); 2 more
- Tim9a: (embryonic stage 9, RNA in situ); (embryonic stage 10, RNA in situ); 2 more
- tipE: (embryonic stage 8, RNA in situ); (embryonic stage 7, RNA in situ)
- tll: (embryonic stage 8, RNA in situ); (embryonic stage 7, RNA in situ)
- TM9SF2 (Transmembrane 9 superfamily protein member 2): (embryonic stage 10, RNA in situ); (embryonic stage 9, RNA in situ)
- Tmep: (embryonic stage 10, RNA in situ); (embryonic stage 9, RNA in situ)
- Tmhs: (embryonic stage 7, RNA in situ); (embryonic stage 8, RNA in situ)
- tmod: (embryonic stage 10, RNA in situ); (embryonic stage 9, RNA in situ); 2 more
- Tom20 (Translocase of outer membrane 20): (embryonic stage 10, RNA in situ); (embryonic stage 7, RNA in situ); 2 more
- Tom40: (embryonic stage 9, RNA in situ); (embryonic stage 10, RNA in situ)
- Tom70: (embryonic stage 9, RNA in situ); (embryonic stage 10, RNA in situ)
- Tre1: (embryonic stage 7, RNA in situ); (embryonic stage 8, RNA in situ); 2 more
- Trm7-32: (embryonic stage 9, RNA in situ); (embryonic stage 10, RNA in situ)
- TSG101: (embryonic stage 9, RNA in situ); (embryonic stage 10, RNA in situ)
- Tsp: (embryonic stage 7, RNA in situ); (embryonic stage 8, RNA in situ); 2 more
- Ttd14: (embryonic stage 8, RNA in situ); (embryonic stage 7, RNA in situ); 2 more
- twr: (embryonic stage 10, RNA in situ); (embryonic stage 7, RNA in situ); 2 more
- U3-55K: (embryonic stage 9, RNA in situ); (embryonic stage 7, RNA in situ); 2 more
- Ubc2: (embryonic stage 8, RNA in situ); (embryonic stage 9, RNA in situ); 2 more
- Uev1A: (embryonic stage 7, RNA in situ); (embryonic stage 8, RNA in situ)
- Ugt37D1: (embryonic stage 10, RNA in situ); (embryonic stage 7, RNA in situ); 2 more
- Unc-115a: (embryonic stage 9, RNA in situ); (embryonic stage 10, RNA in situ)
- und: (embryonic stage 7, RNA in situ); (embryonic stage 8, RNA in situ); 2 more
- Uqcc1: (embryonic stage 9, RNA in situ); (embryonic stage 10, RNA in situ)
- Urod: (embryonic stage 10, RNA in situ); (embryonic stage 7, RNA in situ); 2 more
- Usp5: (embryonic stage 10, RNA in situ); (embryonic stage 7, RNA in situ); 2 more
- veil (veil): (embryonic stage 7, RNA in situ); (embryonic stage 8, RNA in situ)
- Vha100-2: (embryonic stage 10, RNA in situ); (embryonic stage 9, RNA in situ)
- Vha68-3: (embryonic stage 10, RNA in situ); (embryonic stage 9, RNA in situ)
- VhaM9.7-b: (embryonic stage 10, RNA in situ); (embryonic stage 8, RNA in situ); 2 more
- vig (vasa intronic gene): (embryonic stage 8, RNA in situ); (embryonic stage 7, RNA in situ)
- vls: (embryonic stage 10, RNA in situ); (embryonic stage 8, RNA in situ); 2 more
- Vps35: (embryonic stage 10, RNA in situ); (embryonic stage 8, RNA in situ); 2 more
- wal: (embryonic stage 8, RNA in situ); (embryonic stage 10, RNA in situ); 2 more
- wcd: (embryonic stage 9, RNA in situ); (embryonic stage 8, RNA in situ); 2 more
- Wdr33: (embryonic stage 10, RNA in situ); (embryonic stage 8, RNA in situ); 2 more
- whd: (embryonic stage 9, RNA in situ); (embryonic stage 8, RNA in situ); 2 more
- wls: (embryonic stage 10, RNA in situ); (embryonic stage 9, RNA in situ); 2 more
- XNP (XNP): (embryonic stage 8, RNA in situ); (embryonic stage 7, RNA in situ); 2 more
- ZAP3: (embryonic stage 8, RNA in situ); (embryonic stage 7, RNA in situ)
- Zasp52: (embryonic stage 10, RNA in situ); (embryonic stage 9, RNA in situ); 2 more
- zfh2 (Zn finger homeodomain 2): (embryonic stage 8, RNA in situ); (embryonic stage 10, RNA in situ); 2 more
- zip: (embryonic stage 8, RNA in situ); (embryonic stage 7, RNA in situ); 2 more
- ZnT63C: (embryonic stage 8, RNA in situ); (embryonic stage 10, RNA in situ); 2 more
- zuc: (embryonic stage 7, RNA in situ); (embryonic stage 8, RNA in situ); 2 more
